Phenotype: decreased cell surface pyruvylated galactose level
Species: Schizosaccharomyces pombe
Database: PomBase single-locus phenotype annotations
Description: A cell phenotype observed in the vegetative growth phase of the life cycle in which the amount of 4,6-pyruvylated D-galactose (4,6-O-[(1R)-1-carboxyethylidene]-D-galactose) measured at the cell surface is lower than normal. The cell surface refers to the external part of the cell wall and/or plasma membrane.
Identifier: FYPO:0004013
Synonyms: decreased cell surface 4,6-4,6-O-[(1R)-1-carboxyethylidene]-D-galactose level; decreased cell surface 4,6-pyruvylated D-galactose level; decreased cell surface PvGal level; decreased cell surface pyruvylated galactose level during vegetative growth; decreased level of pyruvylated galactose at cell surface; reduced cell surface pyruvylated galactose level
Parent terms: is a decreased level of substance in cell during vegetative growth

Genes whose perturbation gives this phenotype (6):
- pvg3 (galactosylxylosylprotein 3-beta-galactosyltransferase Pvg1): pvg3delta (deletion, Other) PMID:22180499
- pvg2 (Golgi 4,6-pyruvylated galactose (PvGal) residue biosynthesis protein Pvg2): pvg2delta (deletion, Other) PMID:22180499
- pvg1 (Golgi pyruvyl transferase Pvg1): pvg1delta (deletion, Substance quantification) PMID:25195688; pvg1delta (deletion, Other) PMID:22180499
- pet1 (phosphoenolpyruvate transmembrane transporter Pet1): pet1delta (deletion, Substance quantification) PMID:25195688
- pet2 (triose phosphate transmembrane transporter): pet2delta (deletion, Substance quantification) PMID:25195688
- pvg5 (Golgi 4,6-pyruvylated galactose (PvGal) residue biosynthesis protein Pvg5): pvg5delta (deletion, Other) PMID:22180499
